negative regulation of growth (GO:0045926)
Rattus norvegicus, miEAA, GO Annotations indirect mature

microRNAs (2):
rno-miR-433-3p, rno-miR-206-3p
